Organism: Homo sapiens
Source: Alliance of Genome Resources disease annotations
Evidence codes: IAGP association of genotype and phenotype; IEP expression pattern

Associated genes (6):
- ACE (angiotensin I converting enzyme): implicated, IAGP PMID:21633717
- F5 (coagulation factor V): implicated, IAGP PMID:15043529
- GP1BA (glycoprotein Ib platelet subunit alpha): implicated, IAGP
- ITGB3 (integrin subunit beta 3): implicated, IAGP PMID:20162297
- MTHFR (methylenetetrahydrofolate reductase): implicated, IAGP PMID:20162297
- CRP (C-reactive protein): marker, IEP PMID:15206651

Disease: non-arteritic anterior ischemic optic neuropathy
An anterior ischemic optic neuropathy that is characterized by near-complete vision loss caused by acute ischemic damage to the optic nerve due to non-inflammatory small vessel disease.
Identifier: DOID:0050864
Synonyms: NAION; non-arteritic AION; non-arteritic anterior ischaemic optic neuropathy; nonarteritic anterior ischaemic optic neuropathy; nonarteritic anterior ischemic optic neuropathy
Parent terms: is a anterior ischemic optic neuropathy
